# Nup98-96 (Nucleoporin 98-96kD) (part 2 of 2)

Organism: Drosophila melanogaster
Source: GTRD 18.06
Method: at least one ChIP-seq meta-cluster of the factor in the promoter, -1000 to +100 bp from the transcription start site

Bound genes, continued:
CG17746, Txl, Tap42, tRNA:Glu-CTC-1-1, PSMG1, CG7130, CG7857, CG5214, Rad51D, Lk6, Tango5, Rop, Dronc, CG31776, Got1, lncRNA:CR43857, Sec63, lncRNA:CR45668, Vsp37A, hay, CG5339, CG5455, CD98hc, Vps60, CG4199,
cbt, CG6785, c12.1, tRNA:Ser-AGA-2-1, Chmp1, Nt5c, wcd, His4r, Dbct, Xrp1, CG1677, CG4596, tRNA:CR32123:Psi, sowah, chn, CG7656, Cyt-c1, Spp, Lasp, CG1092, snoRNA:Me18S-C419, p23, Arfip, SPoCk, Tep2,
CG13380, tai, Pgam5, Rsbp15, Sec61alpha, CG1927, Hers, Gint3, ben, Myd88, CG10347, CG3566, CG8249, betaCOP, pdgy, atos, Hen1, CG11714, CG33095, CG8861, CanB2, Aldh-III, Set2, Ets96B, CG11983,
Tpi, Mvd, tRNA:Val-CAC-1-1, M6, CG12851, Jon65Ai, CG3793, Dgp-1, Syb, Scox, snRNA:U6atac, CG16717, CG4882, CG42740, Slip1, ArgRS-m, snoRNA:CG31191-a, CG42568, CG10747, CDase, Hsf, PhKgamma, CG4678, D12, eEF1beta,
apt, RhoGAP5A, CG43737, CG1486, tRNA:Tyr-GTA-1-7, Rac2, CG15160, DIP-epsilon, CG3702, Gnptab, tRNA:Arg-ACG-1-1, RpS19a, CG34033, Tpr2, Nubpl, Ufl1, CG10466, gus, Pgm1, Eglp4, DCTN3-p24, RpS15Aa, Prosalpha4, Hrb27C, Mtr3,
Pglym78, coro, snoRNA:Me18S-G1620, Esyt2, CG10333, Phf7, tRNA:Gly-TCC-1-2, Usp47, east, Rel, tRNA:Arg-CCT-1-3, tRNA:Gln-TTG-1-2, CG17574, Cpsf6, eEF5, JMJD4, mTTF, csw, CG14324, Ptp61F, hpo, Abcd3, exd, BicD, CG5767,
Gar1, Mettl2, CG14464, RpS26, RecQ4, tRNA:Ile-AAT-1-9, mura, Src42A, CG42788, PGRP-LF, snRNP-U1-C, Dgk, eIF3l, mim, CG6040, Imp, mms4, prod, CG30392, snRNA:U6:96Aa, C3G, Hsp60A, ATPsynD, TfIIA-S, HisCl1,
CG2604, Sfmbt, CG33672, CG17544, Maf1, DnaJ-60, lncRNA:CR45939, tRNA:Thr-AGT-1-4, Mad1, CG34054, Rad23, tRNA:Thr-AGT-1-6, Act42A, fs(1)K10, CG13220, CG17141, CG3337, CG4984, CG32452, Ziz, stc, CG16700, CG45085, NHP2, CdGAPr,
CG12104, skd, CG31809, oxt, GramD1B, ACC, aos, prage, g, BOD1, Chchd3, por, anox, ssp3, CG4679, pan, CG32409, bs, CG6191, CG2260, CG14757, Tsp26A, CG2003, CalpA, Zip102B,
Abp1, Bacc, Sec71, TyrRS, CG2310, CG12848, CG4291, Snp, CG30096, CG8176, CG9030, gukh, FBgn0003888, Sqor, Eaf6, kay, SelR, IntS2, Gbeta13F, PolQ, Swip-1, Grip84, sktl, Kr-h1, tRNA:Ala-CGC-1-1,
Fhos, mRpL3, CHOp24, CG32767, Drep2, VhaPPA1-1, Hyccin, foxo, Lsd-2, CG11523, car, CG1532, CG5004, CG9286, SCaMC, asRNA:CR44067, ERp44, tRNA:Gly-GCC-1-12, mtSSB, Cln7, Rab32, RhoGAP18B, CG1622, CG12325, CG6665,
usp, CG4942, CG11334, Ip259, Gdap2, AGBE, CG8500, CG5707, snoRNA:Psi18S-1347a, CG11409, ASPP, DCTN5-p25, SREBP, Pgant9, CG3625, Archease, Oseg5, FBgn0263740, CG34005, CG8043, dx, CG8675, Axud1, sqd, CG3704,
unk, Pldn, peb, asRNA:CR45281, Khc-73, crq, Acyp2, msi, CG32590, Dbp80, mir-982, CG13982, CG11052, CG7272, CG6425, Actn3, mir-8, lncRNA:flam, ball, tRNA:Asn-GTT-1-10, tsh, nebu, Polr1E, Syx16, Mvk,
par-1, CG4496, Chchd2, Rcd2, CG42324, ubl, cyc, Art4, CG3294, mRpL18, Hsc70-4, lncRNA:CR44127, CROT, ppan, bai, poe, CG32486, alpha-Est1, bic, FBgn0266526, tRNA:Trp-CCA-2-4, armi, CG42340, ND-B17.2, CR43142,
lncRNA:CR43830, CG32679, Mad, CG42516, CG7492, dl, CG12236, CG8204, CG8414, CG8837, CG4733, tRNA:Ser-AGA-2-3, Hex-A, FBgn0267727, Tlk, Cul2, tRNA:Lys-CTT-1-12, inc, GstD3, tRNA:Cys-GCA-1-3, stx, tRNA:Arg-TCG-2-4, CG14104, cora, CG34347,
Prosap, CG4282, slgA, en, ScsbetaA, tRNA:Asp-GTC-1-9, CG6005, Arl4, CG8155, tRNA:Ala-AGC-2-1, tRNA:Arg-TCT-1-1, spen, MED1, Fcp3C, asRNA:CR44989, lbk, RpL41, oc, CG13667, CG5953, Tmf, nuf, Ras64B, Nadk1a, lncRNA:CR45472,
CG14414, Past1, CG11168, ArfGAP3, CycG, CG33111, shot, Iru, lncRNA:CR44679, tRNA:Pro-CGG-2-3, sncRNA:CR43603, vg, asRNA:CR43257, CG32066, RalGPS, CG2017, E(Pc), eIF2Bepsilon, Moe, Sirt4, Vha68-1, CG3862, Klp10A, Boot, noi,
CG5126, tRNA:Leu-CAG-1-2, TAF1B, Thor, MTA1-like, MED26, Ube4A, Shmt, Nipped-B, wuho, jing, app, Rab5, insc, CG2224, CG9410, CG14435, Meics, mRpS23, CG13623, CG9547, CG42245, d4, mRpL15, CycC,
Ssrp, TfIIEalpha, sno, CG7785, upd2, yrt, Gli, slx1, CG32278, tea, mRpL1, CG11807, Pih1D1, Megf8, SamDC, Sry-beta, spoon, Su(z)2, grk, Pus1, CG33116, Efa6, RabGGTb, l(2)k09022, emb,
lncRNA:CR43650, EMC5, RpL26, CG6066, klu, Ugt302C1, Nasp, olf413, CG12253, Gclm, sd, tRNA:Ile-AAT-1-8, CLIP-190, CG6674, CG30344, tow, CG4820, snoRNA:Me28S-U2134a, CG18135, SAK, pyd, FBgn0265189, mew, roq, Rev1,
Su(fu), Caf1-180, CG3808, D19B, Xpac, CG12128, dre4, Nipped-A, unc-5, fbp, Uhg3, E(spl)m3-HLH, CG42724, pds5, CG2875, pho, Men-b, eco, CG42306, TfIIS, Alg13, mod(mdg4), Nmdar1, RhoGAPp190, Ant2,
Spn28Db, CG15912, CtsL4, CG14411, tRNA:Pro-CGG-2-2, lncRNA:CR44218, grp, Rab3-GAP, PIG-Wb, CG12054, Vha55, Cpr, tRNA:Val-AAC-2-1, osa, Ntf-2, snoRNA:Psi18S-1295, Bka, tRNA:Val-CAC-2-6, lqfR, flw, CG42379, kune, LanB1, CG17600, Akt,
Ahcy, CG30016, N, Fim, Jupiter, jar, fsd, Unc-76, CG3436, nrv2, T48, CG9902, Edem2, CG5180, Gr63a, cyr, TyrRS-m, RhoGAP1A, Polr2K, CG2116, CG15082, CG4928, asRNA:CR45142, Coq9, CG4911,
tRNA:Ile-AAT-1-5, Fancm, Vha36-1, HnRNP-K, timeout, Orai, Gtpx, asRNA:CR43833, ATPsynC, CG33635, ND-MWFE, mthl1, sgg, Rhau, CG7460, WRNexo, Treh, AlaRS-m, amrt, mir-11182, Su(P), Mcm10, CG5721, CG31038, asRNA:CR43933,
mRpS17, CG5191, Prosbeta3, rictor, CG17625, chif, Rnb, Adf1, IntS12, CG14764, Zmynd8, Setx, CG42455, bmm, CR43671, CG45092, Sfxn1-3, CLS, tRNA:iMet-CAT-1-1, CG6685, CG32091, U2af38, E(bx), Gk2, CG45086,
r2d2, CG42748, Parg, fu, MED27, PlexB, mrt, UQCR-11, tzn, l(1)G0004, Topors, Rpp20, Fnta, FBgn0010812, mdy, CG31674, CG14647, Cubn2, Rrp42, ena, RpS28b, CG32264, fy, Polr1F, Adsl,
RNASEK, CG5989, Vav, CG11360, snoRNA:229, ITP, CG32221, Ubi-p5E, mei-S332, clu, AnxB9, cyst, Cftr, CG12974, Eps-15, Mitofilin, ct, spel1, RpS3, Kank, Nhe3, CG14562, snoRNA:Me28S-C3227b, fax, Orct,
Art1, CG10445, CG10413, Vps26, lncRNA:CR44392, GstE12, fra, CG7694, Galphaq, Adck1, lncRNA:CR45660, CG31998, CG3726, CG11590, ari-1, snoRNA:Me28S-G3081a, slv, CG16812, Wdr37, lncRNA:CR46204, snoRNA:hts-a, CG33229, tRNA:Ile-AAT-1-1, CG17636, CG3777,
snRNP-U1-70K, rhea, AcCoAS, TM4SF, lncRNA:CR44589, sog, Dhpr, alpha-Cat, snf, RpLP2, sta, PAN2, htt, lncRNA:CR45433, sicily, Hmbs, Lamp1, lilli, TppII, Asator, Drsl6, Zn72D, RpL28, snoRNA:Me28S-U2134b, Pi4KIIIalpha,
Atxn7, rgr, Mcm5, Gapvd1, FBgn0038341, ND-AGGG, Arglu1, Zip89B, r-l, CG4278, CG8010, wun2, dmt, OXA1L, PMCA, CG1812, her, CG18659, MFS10, CG12290, CR33318, Ppcs, CG11986, tRNA:His-GTG-2-1Psi, fru,
Dg, tRNA:Arg-TCG-2-1, HipHop, e(y)3, lectin-28C, CG11367, tRNA:Glu-CTC-5-1Psi, CG10898, Apc, Rlip, AnxB11, RhoBTB, lncRNA:CR32368, CG32147, RpS11, DCTN2-p50, Secp43, Faf2, Reg-5, FBgn0021818, l(3)psg2, PGRP-LD, cmet, dmGlut, Nop10,
COX4, Cyp6a9, Nprl3, CG9626, Gyf, CG3651, CG30414, IntS3, Polr2E, CG7544, Irk3, CG4927, Tasp1, CG12713, Dlip1, CG4572, CG10916, PH4alphaEFB, CG9281, obe, not, mir-4962, smash, CG10764, tRNA:Trp-CCA-2-3,
Pms2, CG9945, CG44325, comm2, CG42391, Drak, gdl, mRpS25, Pus7, CG8173, CG13284, sxc, Ire1, shg, Nxf3, ome, mi, lncRNA:CR45364, CG10602, Top3beta, AP-2alpha, CG17754, Naa35, aus, Atf6,
CG1544, wol, CG31278, Noa36, CG15279, tRNA:Val-CAC-2-4, p38b, tRNA:Val-CAC-2-3, CG14860, CG15025, Reg-2, park, fal, snoRNA:M, eIF2Bgamma, CG8298, Adgf-A2, kz, nero, CG4592, tRNA:Arg-TCG-3-1, velo, kat80, crp, Lnk,
spz, Rcc1, snoRNA:Psi28S-1232, Rai1, Haspin, GATAd, asRNA:CR44030, galectin, mod, mbl, Marf1, eIF3a, wde, Fer1HCH, RpS17, CG34308, lncRNA:roX2, Uhg1, mTerf3, CG11999, Sec22, jub, pim, Ankle2, mRpL40,
CalpB, CG32017, CG7706, tRNA:Trp-CCA-2-2, Rac1, tRNA:Ser-CGA-1-2, Abd-B, CG8206, CG11444, CG8677, CG16972, ABCB7, CG18259, trx, I-2, spict, CG3040, upd3, tRNA:Ser-AGA-3-1, CG4630, CG4119, ics, tRNA:Thr-CGT-1-2, tna, CG9992,
Gmap, CG6659, spi, CG10669, Vha100-2, nxf4, Tpc1, sub, CG7611, CG1648, CG6126, Rgl, tHMG2, CG6329, RpS25, Ccdc114, dock, tRNA:Leu-AAG-1-1, CG43072, tacc, CG7071, CG17721, Pomp, Cip4, CG8468,
eEF1gamma, siz, ham, CG33791, MESR3, Pex19, Pdss2, Sirt1, CG10171, rdgA, dpr18, SmD3, CG33493, CG9795, PMP34, Usp2, tRNA:Lys-CTT-1-3, tRNA:Asp-GTC-1-11, Rok, CG31798, pcm, CG2865, CG2217, CG7430, Mppe,
ssp2, CG31145, Plekhm1, prel, lncRNA:CR45181, PEK, CG14621, Las, Ythdc1, CG4025, Mccc1, CG14229, CG10904, CG33169, Uba5, CG2246, CG7600, CG15237, FBgn0039959, Miga, Tes, ORMDL, mRpS30, LRR, hth,
Lint-1, Idh3b, Vps33B, omd, Rtca, Gga, CG1640, CG3632, MED14, Ada3, snoRNA:Or-aca5, pch2, nAChRalpha7, mtm, CG6656, CG7182, axo, smg, Xpd, CG13339, FBgn0284250, Fbxl4, Use1, CG11122, Ald1,
NSD, Agpat3, c12.2, Eo, HmgZ, Chro, Ip6k, Bet5, Tina-1, CG16903, lili, ND-30, lncRNA:CR43242, vari, Kcmf1, mib1, CG12065, bru2, mir-4949, CG1227, drosha, SLIRP1, for, Wnt5, CG7824,
CG3631, rho-6, TBC1D5, Arp1, Pyroxd1, HPS1, CG32061, snoRNA:Me28S-C2645a, Myb, CG10543, Hipk, lncRNA:CR33963, Capr, beat-IIIc, Su(var)2-10, CG15435, Bre1, bab2, agt, CG12170, scra, CG2924, scaRNA:MeU5-C46, AMPdeam, CG30423,
Orp8, Cyp1, hpRNA:CR18854, Suv3, CG33958, Ythdf, mdu, nopo, tei, mir-4980, pod1, drn, CG42673, lncRNA:CR44831, Ice1, snoRNA:U14:30Eb, Sdb, alpha-Man-IIb, Start1, Glyp, FBgn0044510, sut1, Membrin, Diap2, Plod,
CG15536, snoRNA:Me18S-C1096, ftz-f1, Pitslre, Dp, tRNA:Phe-GAA-1-5, Vsx2, tRNA:Ser-AGA-2-2, CG30120, tRNA:Gly-TCC-1-1, CG7227, lncRNA:CR44868, SLC5A11, LpR2, Rrp46, Hsc70-5, Alg1, CG31689, mir-303, Ace, Uev1A, lncRNA:CR45054, mRpL53, FBgn0261381, CG15717,
Pex6, CG1407, CG7991, CG6891, Bet3, Daao1, lncRNA:CR45717, CG32267, muskelin, Hs6st, CG13365, Tailor, Npc2a, Dyrk2, lncRNA:CR43651, Psc, CG32473, SsRbeta, CG11790, robo2, CG6574, Spag1, eIF4G2, cindr, ova,
nkd, FBgn0264751, mad2, MFS16, spn-B, CG7220, GLaz, CG6511, COX6B, PAPLA1, Cdk9, ana2, Naxe, stac, CSN7, Egm, RFeSP, tRNA:Lys-TTT-1-1, Lrrk, CG2906, CG17977, Dp1, Sox102F, CG9062, SNRPG,
GluProRS, H, Prosbeta6, l(2)05287, FBgn0260441, kdn, CaMKII, Hph, CG2691, vig, Vps16A, mir-4942, Neb-cGP, Prp31, CG6959, Nup75, fry, CG14696, CG32369, UQCR-Q, Pkn, Spc25, tRNA:Ser-CGA-1-1, LeuRS-m, dgrn,
Wdr81, SelG, Nep1, tRNA:Ala-CGC-1-3, tRNA:Arg-ACG-1-4, Ccz1, waw, CG15213, CG31715, PolrMT, CG13994, lncRNA:CR44714, asRNA:CR43629, CG8389, scramb1, CG7963, CG11902, tau, snoRNA:Me28S-A2113, Clamp, CG11151, wg, CG1271, tRNA:Met-CAT-1-1, x16,
ush, CG10962, CG9932, Best1, ro, CPT2, lncRNA:CR44842, tRNA:iMet-CAT-1-4, Atg9, snoRNA:Me28S-G2173, cib, Sema2a, frtz, Fsn, Sap-r, ema, indra, Fmo-2, bol, kel, Abl, CG32500, CG31635, lmgB, CG12617,
CG9380, PNUTS, FBgn0033465, Spt7, CG2004, Tango9, Tim17b1, dlg1, CG5535, Snoo, Pde8, Snx3, Caper, Alas, CycT, RpS27, CG8051, ppk29, GCS2alpha, bbc, baf, Fur1, Bdbt, nclb, CG15375,
CG12909, Polr2A, RpL27, NAT1, enok, Sem1, FBgn0265434, mir-966, FBgn0014002, Psa, boca, CG31957, snoRNA:Me28S-A1322, CG14645, CG9641, sick, Fib, cyp33, CG6923, CG17816, CG30091, ND-MLRQ, ND-ACP, Spred, CG14990,
Atac3, CG32700, CG7044, CG1513, Axn, SMC1, P58IPK, Sarm, SerT, mus201, asRNA:CR44996, Dus3, CG15083, asRNA:CR43463, Npc2b, RpL10, bel, CG32812, CG5776, lncRNA:CR34044, CG8353, CG34007, atms, ThrRS, a,
CG14434, eIF3f1, TTLL5, Hel89B, lmgA, ZnT49B, TTLL12, CG5273, Mipp2, pins, asRNA:CR44375, CG42512, jvl, Nup153, CG6766, GstD1, CG14767, CCT2, Smyd4-4, UQCR-C1, Dpm3, blw, Naglu, CG2211, CG33303,
MP1, tRNA:Ile-TAT-1-2, CG1463, lncRNA:CR44294, CG9920, CG45087, Dph3, CG12343, Exn, CheB42c, fok, Tsp42Ee, FBgn0262511, Trxr1, cutlet, CG15211, Grp170, CG10011, alphaTub84B, Unc-115a, CG4975, CG32318, Ho, Tmep, CG11883,
Trf4-1, Rs1, Eaf, CG9205, lncRNA:Hsromega, CG31211, red, CG12935, Vrp1, tRNA:Gly-GCC-1-3, Ntf-2r, CG7791, Elp2, sea, Nepl4, Cnx99A, PolD1, AP-2sigma, Patsas, SkpB, Mes2, bora, NdufA3, CG11123, asRNA:CR46005,
RpS14a, CG34396, CG33679, vlc, RhoGAP19D, CG11563, Rrp5, tRNA:Lys-CTT-1-10, CG6428, CG7650, hyd, PIG-L, l(1)G0320, ACOX1, ptc, RpL34b, Bx, Jasper, Prip, Gug, Rchy1, CG12391, Cbs, Septin4, snoRNA:185,
Uhg2, tRNA:Val-CAC-2-5, MED19, Graf, CR44383, Hrb98DE, Alg-2, KP78a, Aldh7A1, CG18528, LanB2, mRpL55, gek, CG5439, pyr, CG42496, Marf, tRNA:Lys-CTT-1-4, cta, Adk3, ScsbetaG, Ttd14, CG12384, Iswi, RtcB,
Pop4, Eip63E, Tfb1, kst, px, PolH, Reck, Tig, RpL15, RpS3A, MED4, CR31032, snRNA:U5:63BC, CG14326, Psi, CG9577, CG3589, CG42375, tRNA:Pro-CGG-2-1, lncRNA:CR45805, MEP-1, Lrch, Ehbp1, CG31793, Nrt,
crim, fus, CG42260, CG15012, lncRNA:CR43900, Sse, CG42613, CG1575, CG14408, sima, His3.3B, tRNA:Tyr-GTA-1-8, Hmgs, chb, ctp, Pak3, ea, FBgn0036998, CG10383, CG10151, FBgn0265193, Hgsnat, Tpt, G9a, CG44774,
CG31344, Rpn9, Obp99b, ras, RfC4, CG12877, CG33494, CG12112, DUBAI, lncRNA:CR46009, sncRNA:204, Csp, RyR, RpL36, Idh, Tsp42Ed, lncRNA:CR46252, PRL-1, Kul, Shrm, RnpS1, Arc1, CG11180, sesB, CG8635,
gw, Larp4B, CG4707, Nup93-1, Nrx-1, lncRNA:CR44274, AIMP1, CG9288, fog, snoRNA:Or-CD11a, mys, CG13850, Fkbp39, CG31743, Aduk, tRNA:Asp-GTC-1-6, IntS6, CG18343, CG44044, abs, CG42360, CG42561, CG6788, mIF3, CG11655,
CG9784, Pvf2, CG42806, crok, CG43102, unc, CG4619, CG18170, Ctl2, bcn92, bur, CG3939, Polr3K, CG13917, Vml, Nup37, TrpRS, Hmgcr, RpS10a, brv3, Orc5, CG9801, Rab2, Pgant1, ClpX,
xit, CG14629, CG31522, CG3902, mirr, tRNA:Pro-AGG-1-1, ey, Socs16D, CG3662, l(3)73Ah, CG5916, lncRNA:CR45018, CG15404, dbo, Lztr1, CG18809, cact, Hsp83, CG17002, Dip-B, CG17883, Eb1, dnr1, CG13807, DIP1,
yem, Sdc, Dhdds, CG15908, Fbxo42, Tob, NaCP60E, MED30, Uba1, lncRNA:CR42657, Atg18b, cuff, CG4789, Kdm3, tRNA:Glu-TTC-1-2, Polr3F, CG7565, EndoB, Cdk12, CG31810, Syx13, fzy, CG1632, CG7720, osi,
ncd, CtsB, Nrx-IV, Exo84, lncRNA:CR32582, CG14450, CkIalpha, Trf2, Dys, Irp-1B, CG10565, Mocs1, CycE, l(2)dtl, CG13630, Lamtor2, tRNA:Thr-CGT-1-3, RpL11, Inos, CG42714, ND-51, Sgt1, Dpit47, CG1572, CG45544,
mTor, CG10576, Fatp1, snoRNA:Psi28S-2622, CG15107, Nop60B, Teh1, RpS28a, Hacd2, Ipk1, CG7739, Dscam1, tRNA:iMet-CAT-1-5, Ogdh, Rilpl, Gip, Aprt, CG7655, tRNA:Phe-GAA-1-4, Sc2, pasi1, Galphai, Taz, SppL, CG13430,
Kap3, vir, Sap130, Usf, lncRNA:CR44759, tRNA:Asp-GTC-1-7, dtn, pAbp, CG12991, gro, by, Atg13, CG34348, CG4612, CG8128, Cdc5, vap, AQP, Nf-YB, bonsai, Tmem43, CG10417, CG8892, CG31789, SH3PX1,
Ptp10D, CG10600, superdeath, Ing3, tRNA:Asp-GTC-1-2, Jra, mRpL33, CG17598, PXo, Ppa, tRNA:Glu-TTC-1-1, Bsg, akirin, Cep164, eag, CG4186, CG10628, CG33770, CG17841, GPHR, elm, Pepck1, spin, Rnf11, Pex13,
tRNA:Val-AAC-2-2, JMJD6, CG31643, Jheh1, Vha16-1, Tak1, Poc1, GCS1, Gbeta5, ATPCL, eEF1alpha1, Hydr2, Tmem214, mrva, rho-7, Arv1, Veneno, Hpr1, CG10512, CG11882, Gdh, mRpS10, CG17271, Pde9, Rtel1,
CG33096, Spn, P5cr-2, Pex3, CG10674, Sbds, Src64B, FoxK, CG3358, tRNA:Arg-ACG-1-3, HDAC6, MFS14, snoRNA:U3:54Ab, hyx, Scamp, Col4a1, CG15812, ND-B8, lolal, MsrA, lbe, CG10979, snoRNA:Me28S-A774a, tRNA:Thr-AGT-2-1, wts,
CG31223, Sap30, Mbs, Rcd-1, Pex16, Polr1H, brk, tRNA:Arg-TCG-2-2, Dph2, Sox14, Msp300, SCCRO, FASN1, Alp12, Fem-1, lncRNA:CR45517, asRNA:CR46262, RpS7, del, snoRNA:Me28S-C2645c, CG3036, E5, eIF2beta, Rala, tRNA:Trp-CCA-2-6,
Pak, Ufd1, CG31637, Nufip, phr6-4, CG8089, lds, CG8360, CG13398, HtrA2, woc, Papss, lncRNA:CR43241, LBR, CG9003, CG9853, snoRNA:Me18S-A1576, Cyp4e2, CG6962, TP53INP, asf1, jumu, CG31626, betaTub56D, tRNA:Ile-AAT-1-3,
Tim23, l(3)72Dn, Oatp30B, Spase25, CG14635, CG34150, PIG-N, CG2082, Fkbp59, His4:CG31611, TfIIA-L, Ssl1, COX8, CG9117, asRNA:CR45895, chrb, CG15465, CG3527, Asx, CG12279, Mgat2, lncRNA:CR43626, Nedd4, CG3847, CG4502,
Acat2, CG10254, CG31229, DnaJ-1, CheB93a, rgn, CG5112, JMJD7, CG33514, CG34355, tRNA:Glu-TTC-1-5, mnb, CG14073, CG4074, Pbp49, MED20, Nelf-A, MESR6, asRNA:CR45129, tRNA:Thr-TGT-2-3, CG42380, CG7120, ClpP, CG11076, dia,
Lmpt, nemy, snoRNA:gcl-a, GXIVsPLA2, CG7458, asRNA:CR46048, jagn, smid, CG5068, smp-30, CG1907, asRNA:CR45738, HBS1, CG13531, da, mrj, qkr54B, RpL37A, tRNA:Leu-CAA-2-2, qm, CG12075, Pits, CG33062, Nmnat, Fkbp14,
Pfk, ec, Blm, tRNA:Asn-GTT-1-4, EMC10, CG14130, Ars2, CG14196, tRNA:Cys-GCA-1-4, RpL7, vas, pico, PLCXD, CG10866, pll, kuk, out, dmrt93B, Pis, ND-49, rogdi, tRNA:Thr-AGT-1-5, mkg-p, Fdx2, lncRNA:CR44316,
Tm1, kibra, bon, CG14968, sdt, RpS21, Myc, UK114, Rho1, Rsph1, mir-9380, wap, Tgi, lncRNA:CR45321, FBgn0037636, hrm, Plzf, Mst36Fa, CG6693, eas, CG11755, Dlg5, Nop56, CG17683, Fas2,
Nf-YA, Skp2, ens, CG9416, RAF2, CG14339, Sply, CG32301, lncRNA:CR44662, Mst85C, Cand1, squ, Nup205, scf, CG9171, pyx, CG34290, CG6179, CG9304, FBgn0028974, Mmp1, ebd1, LPCAT, lig, tRNA:Ile-AAT-1-2,
PAN3, Patj, CG7766, CG42542, CG6664, Ptpmeg, CG11398, CG10431, Sec3, snoRNA:Me18S-A469, CG12541, CG5131, E2f1, UQCR-C2, tRNA:Ala-TGC-2-1, IM18, GstE14, norpA, eIF2Bdelta, CG12010, Boh2, e(r), mfrn, CG15822, CG15390,
tamo, Pdcd4, lark, Calr, Sps2, lncRNA:CR46336, Prx6c, Pcl, wcy, CG12567, FAM21, tRNA:Gly-GCC-1-11, CG8399, Orcokinin, CG6073, CG32547, mgl, Polr2H, Usp15-31, HIP-R, CG43844, L2HGDH, Mvl, eIF4H1, sNPF,
CG4293, Pp2B-14D, baz, lncRNA:CR45650, RpL23A, Prx2, CenG1A, Polr2F, eIF1, asRNA:CR45135, RpS23, mthl9, tRNA:Ser-TGA-1-1, JhI-26, Map60, HP5, CG12121, Vps35, KrT95D, Fgop2, Ndae1, snoRNA:Psi28S-2949, stai, CG14664, Caf1-105,
RpL36A, CG13689, asRNA:CR42871, mats, Vha26, CG15914, RpL6, mRpL32, Ltn1, CycY, tRNA:Leu-AAG-1-3, bark, Dredd, RASSF8, Yod1, tRNA:Asn-GTT-1-8, Asap, Mob4, CG42353, CG11791, Ask1, Taf5, CG1492, fipi, Rat1,
tex, tara, Mapmodulin, goe, Nct, Adss, Bro, APP-BP1, CG5510, Coprox, snoRNA:2R:9445410, Syt14, MFS15, SecS, lute, mRpL13, mub, Dis3, CG42680, Alg2, Gale, CG9609, Snx17, CG4884, CG32536,
janA, cg, CG14982, Tpst, snRNA:U1:82Eb, CstF50, vig2, lwr, CG34133, eIF5, CG12560, CG43190, RpL13A, Cyp6a20, Cmtr1, Sgs3, Dtwd2, His3:CG31613, tRNA:Ser-TGA-2-1, CG17681, RN-tre, uzip, ImpL2, mus81, cue,
CG4390
